Organism: Homo sapiens
Source: miEAA, miRPathDB GO Biological process mature

microRNAs (16):
hsa-miR-130a-3p hsa-miR-130b-3p hsa-miR-146a-5p hsa-miR-146b-5p hsa-miR-15a-5p hsa-miR-181a-5p hsa-miR-23b-3p hsa-miR-29b-3p hsa-miR-301a-3p hsa-miR-301b-3p hsa-miR-34a-3p hsa-miR-34a-5p hsa-miR-4295 hsa-miR-454-3p hsa-miR-892b hsa-miR-96-5p

microRNA set: nucleotide-binding oligomerization domain containing signaling pathway
